Organism: Homo sapiens
Source: Harmonizome dataset GO Biological Process Annotations 2023
Set type: biological process
Association: gene-biological process associations from curated gene annotations
Measurement: association by literature curation

Genes (8):
- MBD4 (methyl-CpG binding domain 4, DNA glycosylase)
- NEIL1 (nei like DNA glycosylase 1)
- NEIL2 (nei like DNA glycosylase 2)
- NTHL1 (nth like DNA glycosylase 1)
- OGG1 (8-oxoguanine DNA glycosylase)
- SMUG1 (single-strand-selective monofunctional uracil-DNA glycosylase 1)
- TDG (thymine DNA glycosylase)
- UNG (uracil DNA glycosylase)

Gene set: depyrimidination
The disruption of the bond between the sugar in the backbone and the C or T base, causing the base to be removed and leaving a depyrimidinated sugar. (Gene Ontology, GO_0045008)
Link: http://amigo.geneontology.org/amigo/term/GO_0045008
